# hyperuricemia

Organism: Rattus norvegicus
Source: Rat Genome Database disease ontology annotations
Evidence codes: IDA direct assay; IEP expression pattern; IMP mutant phenotype; ISO sequence orthology; ISS sequence or structural similarity

An acquired metabolic disease that has material basis in an abnormally high level of uric acid in the blood.

Genes annotated directly (27):
- Slc22a1 (solute carrier family 22 member 1): treatment, ISO PMID:21154198; ISO PMID:21909718
- Cubn (cubilin): ISO from ClinVar
- Slc5a8 (solute carrier family 5 member 8): ISO from CTD PMID:20589576
- Xdh (xanthine dehydrogenase): ISO from CTD PMID:29071757 | treatment, IDA PMID:22690247; ISO PMID:22436129; ISO PMID:22856880; 1 more
- Aldh16a1 (aldehyde dehydrogenase 16 family, member A1): ISO from CTD PMID:23348497
- Ren (renin): ISO from ClinVar
- Hmbs (hydroxymethylbilane synthase): ISO from ClinVar PMID:25741868
- Ins2 (insulin 2): ISO PMID:19033255
- Stat3 (signal transducer and activator of transcription 3): treatment, IDA PMID:23442673
- Apln (apelin): ISO from CTD PMID:30710622
- Uox<em1Cya>: IMP PMID:32368418
- Tgfb1 (transforming growth factor, beta 1): ISO from CTD PMID:36850003
- Hprt1 (hypoxanthine phosphoribosyltransferase 1): ISO from CTD PMID:23348497
- Abcg2 (ATP binding cassette subfamily G member 2): ISO from CTD PMID:21821808; ISS from MouseDO
- Lcn2 (lipocalin 2): ISO PMID:23673972
- Clcn5 (Cl-/H+ antiporter 5): ISO from ClinVar
- Poc1a (POC1 centriolar protein A): ISO from ClinVar PMID:25741868
- Slc22a2 (solute carrier family 22 member 2): IEP PMID:15748710 | treatment, ISO PMID:21154198; ISO PMID:21909718
- Tlk2 (tousled-like kinase 2): ISO from ClinVar PMID:25741868
- Phkg2 (phosphorylase kinase catalytic subunit gamma 2): ISO from ClinVar PMID:25741868
- Uox (urate oxidase): IMP PMID:32368418
- Umod (uromodulin): ISO from ClinVar PMID:12414825
- Gnas (GNAS complex locus): ISO from ClinVar PMID:21525160
- Slc2a9 (solute carrier family 2 member 9): ISO from CTD PMID:18989453; ISS from MouseDO
- Apoe (apolipoprotein E): susceptibility, ISO PMID:15713714
- Jak2 (Janus kinase 2): treatment, IDA PMID:23442673
- Havcr1 (hepatitis A virus cellular receptor 1): ISO PMID:23673972

Further genes annotated to more specific terms (10):
Abcg5, Apoa4, Gata4, Hnf1b, Muc1, Park7, Pax2, Prkag2, Sars2, Sec61a1

Identifier: DOID:1920
Synonyms: blood urate raized; uricacidemia
Parent terms: is a acquired metabolic disease; is a Pathologic Processes
Child terms with annotated genes: autosomal dominant tubulointerstitial kidney disease (11); HRPT-related hyperuricemia (2); HUPRA Syndrome (1)
